Organism: Drosophila melanogaster
Source: TFLink, small- and large-scale evidence (part 1 of 2)

Targets (4226):
14-3-3epsilon, 14-3-3zeta, 18w, 18w-RA, 3, 312, a, a6, Aatf, Aats-gly-RB, Aats-lys-RC, ab, Abcd3, abd-A, Abd-B, Abl, abo, Abp1, ac, AC-62D, Ac13E, Ac76E, Acadvl, Acbp1, ACC,
AcCoAS, Ace, Acox3, Acp76A, Acsl, Acsl-RA, ACSL1, Acsx2, Act5C, Actbeta, Actn, ACXA, ACXD, Ada2b, AdamTS-A, AdamTS-B, Adar, Adck1, Adf1, Adgf-A, Adgf-A2, Adh, Adhr, AdipoR, Adk3,
adp, Adss, Ae2, Afti, AGBE, AGBE-RA, AGO1, Agpat1, Agpat3, Ahcy, AIMP1, Akap200, AkhR, akirin, Akr1B, Akt, al, alc, Ald1, Aldh-III, Aldh-III-RE, Aldh-III-RI, Alg1, Alg13, Alg3,
Alh, Alh-RI, Alhambra, Alk, Alp12, alph, alph-RE, alpha-catenin-related-RA, alpha-Catr, alpha-Est1, alpha-Est10, alpha-Est9, alpha-Man-Ia, alpha-Man-IIb, alphaSnap, alphaTub84B, Alr, alt, AMPdeam, Amph, AMPKalpha, Amun, ana, angel, Ank2,
Ank2-RH, Ankle2, Ankrd49, anne, Anp32a, Ant2, Antp, AnxB11, AnxB9, aop, aos, ap, AP-1gamma, AP-1mu, AP-1sigma, AP-1sigma-RA, AP-2alpha, Apc, aPKC, Apl, Apoltp, app, APP-BP1, Aprt, Aps,
apt, apt-RB, aqz, ara, aralar1, Arc1, Arf1, Arf6, ArfGAP3, Arfip, Argk1, Argp, ArgRS-m, ari-1, arm, armi, Arms, Arp3, arr, Art8, Arts, aru, aru-RA, Asap, Asator,
Asciz, ash1, ash2, aSMase, ASPP, AspRS, ast, AstC, Asx, Atet, Atg1, Atg13, Atg18a, Atg18b, Atg2, Atg3, Atg6, Atg8a, atl, atms, ato, atos, Atox1, ATP7, ATP8A,
Atpalpha, ATPsynbeta, ATPsynC, ATPsynCF6, ATPsynD, ATPsyndelta, ATPsynF, ATPsynG, ATPsyngamma, Atx2, Atxn7, aus, aux, ave, awd, Awh, Axn, Axs, Axs-RB, Axud1, B-H1, B-H2, B4, B52, bab2,
Bacc, Baldspot, ball, Bap111, bark, baz, bbg, bbg-RC, bc10, BCAS2, Bcat, bcd, BcDNA, BcDNA.GH02712, BcDNA.GH03108, BcDNA.GH04637, BcDNA.GH05095, BcDNA.GH05582, BcDNA.GH06193, BcDNA.GH07466, BcDNA.GH08385, BcDNA.GH08789, bchs, BCL7-like, Bcs1,
bdg, bdwf, BEAF-32, BEAF-32-RA, beat-Ic, beat-IIIc, bel, ben, Best1, Best2, BEST:GH12586, Bet1, Bet3, beta'COP, beta-Man, beta-PheRS, beta4GalNAcTA, betaCOP, betaTub56D, betaTub60D, bi, bib, Bicra, bif, bigmax,
Bin1, bin3, bip1, bl-RB, Blimp-1, blo, Blos3, blot, blot-RB, blot-RC, blow, blow-RA, blow-RB, blw, bmm, BNIP3, bnl, boca, bocks, BOD1, boi, boi-RD, BomS3, BomT2, bon,
Boot, bora, BORCS5, BORCS6, botv, bou, bowl, br, brat, Brca2, brk, bru-2-RE, bru2, Bruce, Bruce-RA, brv3, BRWD3, brwl, bs, bsf, bsk, BTBD9, btd, BthD, Btk,
btsz, Bub1, Buffy, Bug22, bun, bves, Bx, Bx42, by, byn, bys, c11.1, c12.1, c12.2, C15, C3G, ca, Ca-beta, cact, cad, Cad74A, Cad86C, Cad87A, Cad96Ca, Cad96Cb,
Cad99C, CadN, Caf1-180, Caf1-180-RB, CAH3, CAHbeta, CalpA, Calr, caly, Cam, Camta, cana, CanA-14F, CanB2, CAP, Capr, capricious-like, caps, capu, car, CASK, Cat, caup, cav, Cbl,
CBP, Cbp20, Golgin97, cbt, Ccdc114, Ccdc39, Ccdc56, CCT2, CCT5, Cct5-RB, CCT6, CCT8, CD98hc, Cda4, Cda5, CDase, Cdc14, Cdc50, Cdc6, Cdc7, Cdep, cdi, cdi-RA, Cdk1, Cdk4,
cdm, Cds, ced-6, CenB1A, cenB1A-RB, CenG1A, Cep290, Cerk, Cftr, cg, cg-RF, CG10005, CG10011, CG10019, CG10022, CG10057, CG10098, CG10139, CG10209, CG10211, CG10237, CG10237-RC, CG10249-RJ, CG10260-RB, CG10283,
CG10283-RB, CG10286, CG10324, CG10337, CG10338, CG10347, CG10348, CG10353, CG10353-RD, CG10359, CG10365, CG10383, CG10431, CG10431-RA, CG10433, CG10435, CG10444, CG10462, CG10466, CG10479, CG10508, CG10508-RG, CG10508-RH, CG10510, CG10512,
CG10512-RA, CG10517, CG10527, CG10565, CG10570, CG10576, CG10581, CG10600, CG10631, CG10657, CG10663, CG10727, CG10731, CG10731-RA, CG10738, CG10738-RA, CG1074, CG10854, CG10863, CG10864, CG10914, CG1092, CG10936, CG10948, CG10948-RB,
CG10949, CG10962, CG1103, CG11030, CG11034, CG11049-RE, CG1105, CG11050, CG11052, CG11069, CG11071-RA, CG11076, CG11089, CG11093-RA, CG11109, CG11122, CG11127, CG11136-RA, CG11138-RC, CG11145, CG11145-RA, CG11151, CG11180, CG11180-RA, CG11198-RA,
CG11200, CG11247, CG11271, CG11275, CG11293-RA, CG11352-RD, CG11353, CG11360, CG11362, CG11367, CG11409, CG1142, CG11426, CG11454, CG11456, CG1146, CG11474, CG11498, CG11523, CG11597, CG11597-RA, CG11601, CG11638, CG11638-RA, CG11655,
CG11656, CG11658, CG11686, CG11699, CG11700, CG11714, CG11776-RA, CG11779, CG11779-RA, CG11779-RB, CG11788, CG11790, CG11791, CG11811, CG11825, CG11839, CG11839-RA, CG11844-RB, CG11859-RA, CG11870-RC, CG11872-RA, CG11873-RA, CG11882, CG11883, CG11905,
CG11905-RJ, CG11963-RB, CG11970, CG11986, CG12010, CG12010-RB, CG12024, CG12024-RB, CG12025, CG12054, CG12065, CG12075, CG12078, CG12091, CG12093, CG12112, CG12159, CG12159-RA, CG12187-RA, CG12194, CG12209, CG12213, CG12213-RB, CG12214-RB, CG12219,
CG12224-RA, CG12236, CG12237, CG12268, CG12290, CG12299, CG12384, CG12391, CG12535, CG12538, CG12541, CG12560, CG12581, CG12581-RA, CG12643, CG12676-RA, CG12708, CG1271, CG1273, CG12768, CG12769, CG12769-RB, CG12772-RA, CG12814, CG12818,
CG12848, CG12851, CG12880, CG12896, CG12914, CG12935, CG12942, CG12964, CG12974, CG1299, CG12991, CG13001, CG13004, CG13004-RA, CG13014, CG13024, CG13032, CG13036-RA, CG13045, CG13082, CG13084, CG13084-RA, CG13085, CG13087-RA, CG13101,
CG13185, CG13192, CG13272, CG13300, CG13339, CG13339-RA, CG13344, CG13344-RA, CG13365, CG13366-RB, CG13373, CG13377, CG13384, CG13384-RF, CG13392, CG13398, CG13484, CG13501, CG13506, CG13531, CG13551, CG13560, CG13560-RA, CG1360, CG13625,
CG13630, CG13631, CG13654, CG13676, CG13698, CG13737, CG13760, CG13760-RB, CG13762-RB, CG13775, CG13775-RA, CG13784, CG13800-RA, CG13806, CG13807, CG13810, CG13810-RA, CG13868, CG13875, CG13876, CG13876-RA, CG13893, CG13894, CG13895, CG13917,
CG13920, CG13921, CG13921-RC, CG13949, CG13955, CG13966-RA, CG13970, CG13970-RA, CG13996, CG14005, CG14036, CG14036-RA, CG14073, CG14132, CG14186, CG14207, CG14207-RA, CG14220, CG14223, CG14235-RA, CG14253, CG14257, CG14304, CG14304-RB, CG14312,
CG14322, CG14326, CG14339, CG14351-RA, CG14353-RA, CG14372-RB, CG14398, CG1440, CG14401, CG14402, CG14406, CG14406-RA, CG14408, CG14408-RC, CG14411, CG14414, CG14434, CG14440, CG14441, CG14446-RA, CG14450, CG14450-RA, CG14478, CG14481, CG14502,
CG14545, CG14562, CG14567, CG14608-RC, CG14629, CG14642, CG14646-RA, CG14647, CG14656-RA, CG14657, CG14662, CG14693, CG14696, CG14696-RA, CG14710, CG14755-RA, CG14760, CG14767, CG14767-RB, CG14795, CG14796-RA, CG14829, CG14830, CG14830-RA, CG14851,
CG1486, CG14860, CG14883, CG1492, CG14929-RA, CG14932, CG14932-RB, CG14933, CG14950-RB, CG14960, CG14965, CG14968, CG14971, CG14982, CG14984, CG14995, CG14995-RC, CG14995-RD, CG15004-RA, CG15019, CG15082, CG15083, CG15097, CG15117, CG15117-RC,
CG15120, CG15120-RA, CG1513, CG15133, CG15312, CG1532, CG15356, CG15356-RA, CG15362, CG15365, CG15386, CG15404, CG15404-RA, CG15414, CG15435, CG15445, CG15449, CG15465, CG15514, CG15528, CG15533, CG15533-RA, CG15544, CG15601, CG15628,
CG15717, CG1572, CG15739, CG15747, CG1575, CG15784, CG15814, CG15822, CG15828-RB, CG15861, CG15879, CG15891-RA, CG15892, CG15905, CG15905-RA, CG15923, CG1602, CG1607, CG1620, CG1622, CG1628, CG1632, CG1637, CG1648, CG16718-RB,
CG16721, CG16751, CG1677, CG16787, CG16799, CG16799-RA, CG16804, CG16833-RB, CG16908-RA, CG16936-RA, CG16956, CG16956-RA, CG16959, CG16971, CG16972, CG17002, CG17068, CG17078, CG17090-RA, CG17104, CG17110, CG17124, CG17127, CG17127-RA, CG17138,
CG17207, CG17211, CG17211-RA, CG17233, CG17249, CG17271, CG17292, CG17323-RA, CG17327, CG17328, CG1737, CG17370-RC, CG17387-RA, CG17472, CG17544, CG17625, CG1764, CG17646, CG17646-RA, CG17648, CG17660, CG17667-RB, CG17681, CG17681-RA, CG17689-RA,
CG17712, CG17721, CG17734, CG17734-RB, CG17735-RB, CG17746, CG17754, CG17754-RA, CG17778, CG17786, CG17816, CG17834, CG17838-RE, CG17838-RF, CG17839, CG17839-RC, CG17841, CG17977, CG1809, CG1812, CG18135, CG18135-RA, CG18135-RC, CG18135-RD, CG1824,
CG18301, CG18507, CG18507-RB, CG18622, CG18659, CG18659-RA, CG18766, CG1888, CG1896, CG1902, CG1907, CG1910, CG1927, CG1998, CG2003, CG2006, CG2017, CG2059, CG2201, CG2211, CG2218, CG2224, CG2225, CG2246, CG2258,
CG2310, CG2321, CG2519, CG2608, CG2641, CG2698, CG2765, CG2790, CG2841, CG2852, CG2865, CG2909, CG2921, CG2924, CG2938, CG2991, CG2993, CG30015, CG30020, CG30089, CG3009, CG30105, CG30109, CG30120, CG30122,
CG30122-RB, CG30156, CG30279, CG30289, CG30338, CG30346, CG30349, CG3036, CG3037, CG30377, CG30377-RA, CG30379, CG3038, CG30387-RG, CG30389, CG30394, CG30414-RA, CG30460, CG30460-RA, CG30460-RB, CG30466, CG30466-RA, CG30492, CG30492-RE, CG3061,
CG3097, CG31028-RC, CG31038, CG31038-RC, CG3104, CG31063, CG31075, CG31121, CG31139, CG31140, CG31140-RC, CG31141, CG31211, CG31220-RA, CG31232, CG31279, CG31279-RB, CG31287, CG31287-RA, CG31321, CG31367-RA, CG31368, CG31381, CG31381-RA, CG31516,
CG31522, CG31522-RD, CG31619-RB, CG31626, CG31626-RB, CG3163, CG31635, CG31637, CG3164, CG3168, CG31688, CG31705, CG31710, CG31729, CG31759, CG31759-RC, CG31763-RA, CG31800, CG31808-RC, CG31809, CG31848, CG31848-RA, CG31869, CG31937, CG31937-RA,
CG3198, CG31998, CG31998-RA, CG32022, CG32043-RC, CG32066, CG32091, CG32095, CG32100, CG32141-RA, CG32147, CG32161, CG32164-RA, CG32182, CG32182-RA, CG3223, CG3226, CG32264, CG32264-RB, CG32264-RE, CG32264-RF, CG32306-RD, CG32313, CG32318, CG32345,
CG32354, CG32369, CG32372-RA, CG32377-RA, CG32425, CG32428, CG32428-RA, CG32436, CG32447, CG32452, CG32452-RB, CG3246, CG32506-RB, CG32521-RA, CG32541-RA, CG32576, CG32626-RD, CG32638, CG32647, CG32679, CG32679-RA, CG32700, CG32705, CG32717-RA, CG32741-RA,
CG32763-RA, CG32767, CG32767-RB, CG32772, CG32782-RC, CG32812, CG32817, CG32817-RA, CG32829, CG32920, CG32955, CG32982, CG33047, CG33056-RE, CG33138-RA, CG33144, CG33155, CG33170, CG33170-RA, CG33199, CG33228, CG33228-RA, CG33232-RA, CG33256-RA, CG33260-RB,
CG33260-RC, CG33275-RC, CG33298, CG33303-RA, CG33463, CG33474, CG33474-RA, CG33484-RA, CG3349, CG33523, CG33523-RD, CG33555-RA, CG33558-RA, CG3358, CG33635, CG33635-RA, CG3364, CG33640, CG33691-RB, CG33725, CG3376, CG33932, CG33939, CG33941, CG33960-RB,
CG3397, CG33977-RA, CG34021, CG34021-RA, CG34022-RA, CG34033, CG34033-RA, CG3407, CG3408, CG34112, CG34117, CG34117-RA, CG34125, CG34125-RA, CG34126, CG34126-RB, CG34133, CG34134-RA, CG34136-RA, CG34164, CG34169, CG34192-RA, CG34193, CG3420, CG34250,
CG34269, CG34269-RA, CG34288, CG34299, CG34310, CG34316, CG34339-RB, CG34346-RD, CG34347, CG34348, CG34352-RA, CG34355, CG34359-RC, CG34370, CG34371-RA, CG34376, CG34398, CG34398-RA, CG34409, CG34409-RA, CG34417, CG34457, CG34458, CG34458-RA, CG3505,
CG3548, CG3552, CG3589, CG3594, CG3625, CG3626, CG3632, CG3641, CG3655, CG3726, CG3732, CG3735, CG3740, CG3744, CG3764, CG3769, CG3770, CG3788, CG3815, CG3823, CG3842, CG3847, CG3862, CG3880, CG3894,
CG3902, CG3909, CG3918, CG3919, CG3961, CG3984, CG4020, CG4041, CG4042, CG4115, CG4119, CG4174, CG4199, CG4210, CG42238, CG42238-RA, CG42240, CG42240-RA, CG42245-RA, CG42260, CG42260-RA, CG42268, CG42272, CG42286-RA, CG4230,
CG42306, CG42307, CG42321-RH, CG42327, CG42340, CG42371, CG42374-RA, CG42388-RF, CG42389-RG, CG42488, CG42495, CG42502, CG42507, CG42516, CG42524, CG42550-RA, CG42568, CG42615, CG42663, CG42663-RB, CG4267, CG42671, CG42674, CG42709, CG42718,
CG42718-RA, CG42724, CG42741, CG42747, CG42748, CG42750, CG4278, CG42784, CG42788, CG42806-RB, CG42813-RA, CG4286, CG4291, CG4294, CG4297, CG43062-RA, CG43078, CG43102, CG43113, CG43116, CG43155, CG43163, CG43192, CG43229, CG43246,
CG43293, CG43295, CG43316, CG43333, CG43366, CG43389, CG43400, CG43407, CG4360, CG4362, CG43638, CG43658, CG43725, CG43736, CG43739, CG43742, CG43759, CG43783, CG43799, CG43845, CG43850, CG43861, CG43954, CG43980, CG44006,
CG44085, CG44088, CG44194, CG44242, CG44245, CG44249, CG44286, CG44325, CG4438, CG4455, CG44569, CG44774, CG44836, CG44838, CG4496, CG4497, CG45071, CG45085, CG45086, CG45087, CG45088, CG45092, CG45099, CG45101, CG45218,
CG45263, CG45544, CG4565, CG4592, CG4596, CG4598, CG4612, CG4615, CG46304, CG46306, CG46309, CG46310, CG46311, CG46314, CG46339, CG46385, CG46491, CG4702, CG4733, CG4768, CG4806, CG4820, CG4822, CG4826, CG4829,
CG4839, CG4860, CG4914, CG4927, CG4949, CG4957, CG4970, CG4975, CG4984, CG5001, CG5004, CG5043, CG5056, CG5068, CG5087, CG5112, CG5116, CG5149, CG5151, CG5174, CG5180, CG5191, CG5214, CG5217, CG5276,
CG5292, CG5326, CG5346, CG5364, CG5399, CG5446, CG5455, CG5466, CG5500, CG5509, CG5510, CG5541, CG5555, CG5558, CG5569, CG5577, CG5646, CG5674, CG5697, CG5715, CG5742, CG5757, CG5758, CG5800, CG5805,
CG5808, CG5828, CG5835, CG5853, CG5885, CG5886, CG5888, CG5913, CG5921, CG5946, CG5953, CG5973, CG6006, CG6013, CG6015, CG6023, CG6040, CG6044, CG6055, CG6094, CG6106, CG6118, CG6126, CG6163, CG6180,
CG6191, CG6195, CG6287, CG6293, CG6294, CG6299, CG6310, CG6316, CG6329, CG6330, CG6333, CG6357, CG6398, CG6421, CG6424, CG6428, CG6431, CG6454, CG6465, CG6470, CG6472, CG6511, CG6547-RA, CG6574, CG6583,
CG6638, CG6654, CG6656, CG6726, CG6749, CG6761, CG6785, CG6788, CG6791, CG6847, CG6854, CG6878, CG6891, CG6912, CG6923, CG6928, CG6959, CG6961, CG6962, CG6983, CG7029, CG7049, CG7101, CG7120, CG7130,
CG7139, CG7148, CG7149, CG7156, CG7166, CG7168, CG7173, CG7182, CG7201, CG7227, CG7231, CG7239, CG7255, CG7272, CG7369, CG7370, CG7382, CG7386, CG7394, CG7432, CG7460, CG7484, CG7518, CG7523, CG7530,
CG7582, CG7627, CG7656, CG7675, CG7692, CG7702, CG7720, CG7724, CG7728, CG7737, CG7744, CG7772, CG7789, CG7879, CG7884, CG7896, CG7920, CG7943, CG7963, CG7966, CG7985, CG7987, CG7991, CG7997, CG8001,
CG8003, CG8004, CG8010, CG8020, CG8026, CG8034, CG8036, CG8043, CG8064, CG8066, CG8089, CG8132, CG8155, CG8170, CG8172, CG8173, CG8180, CG8229, CG8243, CG8249, CG8281, CG8289, CG8312, CG8314, CG8319,
CG8321, CG8407, CG8446, CG8446-RE, CG8468, CG8475, CG8483, CG8500, CG8520, CG8531, CG8547, CG8563, CG8600, CG8642, CG8673, CG8677, CG8679, CG8728, CG8765, CG8777, CG8788, CG8810, CG8814, CG8834, CG8854,
CG8892, CG8908, CG8939, CG8944, CG8960, CG9003, CG9008, CG9018, CG9030, CG9067, CG9084, CG9114, CG9171, CG9175, CG9205, CG9265, CG9281, CG9300, CG9302, CG9304, CG9328, CG9331, CG9344, CG9406, CG9416,
CG9427, CG9436, CG9469, CG9480, CG9503, CG9518, CG9547, CG9586, CG9599, CG9643, CG9689, CG9691, CG9737, CG9752, CG9782, CG9784, CG9795, CG9798, CG9815, CG9896, CG9920, CG9921, CG9932, CG9945, CG9967,
CG9986, chas, chb, Chc, Chchd2, Chd64, CheA56a, CheB38a, CheB38c, CheB42c, CheB42c-RA, CheB93b, CheB93b-RA, cher, Chi, chic, chico, chif, chinmo, chk, ChLD3, chn, Chrac-14, Chrac-16, chrb,
Chro, Chsy, Cht2, Cht6, Cht7, CIAPIN1, cib, cic, cindr, Cip4, Cip4-RB, Cipc, Cirl, Cka, ckd, CkIalpha, CkIIalpha, CkIIalpha-i1, CkIIbeta, ckn, Cks85A, cl, Clbn, Clc, ClC-b,
Clic, CLIP-190, Cln7, ClpX, clu, cn, cnc, cni, cnn, cno, Cnx99A, Col4a1, cold, comm2, Con, Cont, conv, Coq10, Coq9, cora, Corin, coro, corolla, cort, Cortactin,
corto, COX4L, COX5B, COX6B, COX7AL2, COX7C, COX7CL, COX8, cpa, Cpes, Cph, cpo, Cpr, Cpr35B, Cpr49Ah, Cpsf160, cranky, crb, crc, CrebA, CrebB, CRIF, crim, Crk, crm,
croc, crok, crol, crp, crq, Csk, CSN3, CSN8, Csp, CstF64, csw, ct, CT19744, CtBP, ctp, Ctps, ctrip, CtsL1, CtsL4, cue, cuff, Cul1, Cul4, Cul5, cv,
cv-2, cv-c, cv-d, cwo, CycA, CycB3, CycC, CycE, CycG, CycH, CycH-RA, Cyfip, Cyp1, Cyp310a1, Cyp4d8, Cyp4e2, Cyp6a17, Cyp6a20, Cyp6a21, Cyp6a9, Cyp6d5, Cyp9c1, CysRS, cyst, cysu,
Cyt-b5, Cyt-c-d, Cyt-c-p, Cyt-c1, D, D12, D19A, D19B, D2hgdh, da, DAAM, Dab, dac, Dad, daed, dah, dally, dan, danr, dap, dar1, dati, daw, Daxx, Dbct,
dbeta3GnT, dbr, dco, Dcp-1, DCTN5-p25, Dd, Ddc, Ddr, Deaf1, Debcl, Def, Dek, Dek-RC, Der-1, Desat1, Df31, Dfd, Dg, Dgk, Dgkepsilon, dgo, Dgp-1, dgt1, dgt3, Dh31-R,
Dh31-R-RA, Dh44-R2, Dhc36C, Dhc64C, dhd, dia, Diap1, Dic1, Dic4, did, didum, didum-RC, Diedel, Dif, dikar, dimm, DIP-epsilon, Dis3, Dis3-RA, disco, disco-r, DJ-1alpha, dl, Dlc90F, Dlg5,
Dlic, Dll, dlp, dm1, Dmel\CG12688, Dmel\CG30456, dmGlut, dmpd, dmrt93B, dmt, Dmtn, DnaJ-1, DnaJ-60, DnaJ-H, DnaJ-H-RB, DNAlig3, dnc, Doa, Doc1, Doc2, Doc3, dock, dod, Dolk, dom,
dome, dos, Dp, dp-RC, Dp1, dpa, DPCoAC, Dph4, Dph5, Dpit47, Dpm3, dpn, dpp, dpr1, dpr16, dpr19, dpr2, dpy, Dr, Drak, Drat, Drep1, Drgx, drk, drl,
drm, drn, Droj2, drongo, drongo-RC, drongo-RE, drosha, Drp1, drpr, ds, dsb, Dscam1, Dsp1, dsx, Dtg, dtn, DUBAI, Duox, dup, Dus2, dUTPase, dve, dy, Dyb, Dyb-RC

Transcription factor: lark
